Organism: Homo sapiens
Source: miEAA, GO Annotations indirect mature (part 1 of 2)

microRNAs (2011):
hsa-miR-140-5p hsa-miR-4645-5p hsa-miR-4703-5p hsa-miR-141-5p hsa-miR-4262 hsa-miR-6835-5p hsa-miR-1296-5p hsa-miR-3176 hsa-miR-6842-5p hsa-miR-3180 hsa-miR-5700 hsa-miR-6781-3p hsa-miR-624-3p hsa-miR-1909-3p hsa-miR-4524b-3p hsa-miR-628-3p hsa-let-7c-3p hsa-miR-2682-5p hsa-miR-4745-5p hsa-miR-377-3p hsa-miR-3185 hsa-miR-3133 hsa-miR-6125 hsa-miR-3925-5p hsa-miR-6884-3p
hsa-miR-5699-3p hsa-miR-194-3p hsa-miR-4780 hsa-miR-6085 hsa-miR-3661 hsa-miR-6812-3p hsa-miR-519d-3p hsa-miR-1908-3p hsa-miR-548aj-3p hsa-miR-3139 hsa-miR-3124-3p hsa-miR-3649 hsa-miR-9-5p hsa-miR-3684 hsa-miR-4421 hsa-miR-542-3p hsa-miR-190a-3p hsa-miR-186-5p hsa-miR-506-3p hsa-miR-4706 hsa-miR-4643 hsa-miR-6888-3p hsa-miR-4804-3p hsa-miR-561-3p hsa-miR-8081
hsa-miR-4284 hsa-miR-1281 hsa-miR-1244 hsa-miR-5680 hsa-miR-139-5p hsa-miR-378d hsa-miR-488-5p hsa-miR-3150b-3p hsa-miR-4652-5p hsa-miR-6757-5p hsa-miR-604 hsa-miR-3194-3p hsa-miR-4735-5p hsa-miR-379-5p hsa-miR-3161 hsa-miR-3911 hsa-miR-6835-3p hsa-miR-450a-1-3p hsa-miR-6868-3p hsa-miR-769-5p hsa-miR-892a hsa-miR-609 hsa-miR-3689a-3p hsa-miR-6743-5p hsa-miR-5682
hsa-miR-625-3p hsa-miR-3615 hsa-miR-376a-2-5p hsa-miR-3127-3p hsa-miR-517b-3p hsa-miR-1199-3p hsa-miR-93-3p hsa-miR-30a-5p hsa-miR-1229-3p hsa-miR-6089 hsa-miR-4310 hsa-miR-4432 hsa-miR-605-3p hsa-miR-6741-3p hsa-miR-20a-3p hsa-miR-449c-5p hsa-miR-3919 hsa-miR-548s hsa-miR-3681-5p hsa-miR-34c-3p hsa-miR-6810-5p hsa-miR-137-3p hsa-miR-370-5p hsa-miR-6769b-5p hsa-miR-4719
hsa-miR-363-5p hsa-miR-29b-2-5p hsa-miR-6753-5p hsa-miR-665 hsa-miR-31-5p hsa-miR-1247-3p hsa-miR-1260b hsa-miR-3689a-5p hsa-miR-548ar-3p hsa-miR-1343-3p hsa-miR-873-5p hsa-miR-7849-3p hsa-miR-7973 hsa-miR-620 hsa-miR-6800-5p hsa-miR-122-5p hsa-miR-4294 hsa-miR-640 hsa-miR-5687 hsa-miR-6797-3p hsa-miR-1270 hsa-miR-2277-3p hsa-miR-2116-3p hsa-miR-2276-5p hsa-miR-516b-5p
hsa-miR-2276-3p hsa-miR-320a-3p hsa-miR-6824-3p hsa-miR-4524a-5p hsa-miR-6722-3p hsa-miR-3129-5p hsa-miR-6856-3p hsa-miR-7154-3p hsa-miR-331-5p hsa-miR-3125 hsa-miR-4789-3p hsa-miR-8089 hsa-miR-1305 hsa-miR-526b-5p hsa-miR-222-3p hsa-miR-635 hsa-miR-875-5p hsa-miR-659-5p hsa-miR-6738-3p hsa-miR-4480 hsa-miR-4697-5p hsa-miR-588 hsa-miR-584-3p hsa-miR-128-3p hsa-miR-4478
hsa-miR-4307 hsa-miR-6742-3p hsa-miR-432-5p hsa-miR-6078 hsa-miR-30c-2-3p hsa-miR-449b-5p hsa-miR-208b-5p hsa-miR-6774-5p hsa-miR-3960 hsa-miR-6795-3p hsa-miR-5004-5p hsa-miR-548d-5p hsa-miR-6887-5p hsa-miR-1468-3p hsa-miR-3682-3p hsa-miR-3158-3p hsa-miR-1272 hsa-miR-942-5p hsa-miR-378c hsa-miR-4662a-5p hsa-miR-134-5p hsa-miR-513b-5p hsa-miR-670-3p hsa-miR-6876-5p hsa-miR-548al
hsa-miR-6768-5p hsa-miR-3940-3p hsa-miR-320c hsa-miR-125a-5p hsa-miR-6838-3p hsa-miR-3927-3p hsa-miR-942-3p hsa-miR-6504-5p hsa-miR-203b-3p hsa-miR-4526 hsa-miR-507 hsa-miR-4756-5p hsa-miR-6815-3p hsa-miR-378e hsa-miR-4465 hsa-miR-1294 hsa-miR-6782-5p hsa-miR-4300 hsa-miR-513c-5p hsa-miR-4302 hsa-miR-4692 hsa-miR-361-3p hsa-miR-6792-5p hsa-miR-520b-3p hsa-miR-6500-3p
hsa-miR-3120-5p hsa-miR-3925-3p hsa-miR-5583-5p hsa-miR-4260 hsa-miR-211-3p hsa-miR-518a-5p hsa-miR-4732-3p hsa-miR-3165 hsa-miR-6883-5p hsa-miR-5581-5p hsa-miR-20b-5p hsa-miR-548ay-3p hsa-miR-582-5p hsa-miR-522-5p hsa-miR-4640-5p hsa-miR-1233-5p hsa-miR-4777-5p hsa-miR-6765-3p hsa-miR-3664-3p hsa-miR-6873-3p hsa-miR-6840-3p hsa-miR-190b-5p hsa-miR-4727-5p hsa-miR-3646 hsa-miR-6124
hsa-miR-4505 hsa-miR-1343-5p hsa-miR-3192-5p hsa-miR-550b-3p hsa-miR-4755-5p hsa-miR-3142 hsa-let-7f-5p hsa-miR-374a-5p hsa-miR-513a-5p hsa-miR-6790-3p hsa-miR-99a-5p hsa-miR-34a-5p hsa-miR-3195 hsa-miR-550a-5p hsa-miR-4440 hsa-miR-6742-5p hsa-miR-3180-5p hsa-miR-6892-5p hsa-miR-23a-3p hsa-miR-6511a-3p hsa-miR-181b-5p hsa-miR-766-3p hsa-miR-1207-3p hsa-miR-4518 hsa-let-7c-5p
hsa-miR-5011-3p hsa-miR-4641 hsa-miR-6894-5p hsa-miR-1295b-5p hsa-miR-6752-5p hsa-miR-300 hsa-miR-6715b-3p hsa-miR-6895-5p hsa-miR-654-5p hsa-miR-876-3p hsa-miR-518c-5p hsa-miR-7106-3p hsa-miR-7110-3p hsa-miR-641 hsa-miR-140-3p hsa-miR-4303 hsa-miR-135b-3p hsa-miR-18a-3p hsa-miR-130a-5p hsa-miR-149-3p hsa-miR-4649-5p hsa-miR-1277-5p hsa-miR-4524b-5p hsa-miR-320d hsa-miR-539-5p
hsa-miR-3909 hsa-miR-508-3p hsa-miR-3688-5p hsa-miR-6879-3p hsa-miR-5702 hsa-miR-3688-3p hsa-miR-6779-5p hsa-miR-17-3p hsa-miR-6514-5p hsa-miR-4477b hsa-miR-324-5p hsa-miR-7853-5p hsa-miR-6780a-3p hsa-miR-203a-5p hsa-miR-200b-5p hsa-miR-4510 hsa-miR-2054 hsa-miR-5011-5p hsa-miR-6504-3p hsa-miR-181a-5p hsa-miR-3659 hsa-miR-4709-3p hsa-miR-569 hsa-miR-6749-3p hsa-miR-6806-3p
hsa-miR-8066 hsa-miR-935 hsa-miR-6739-5p hsa-miR-514b-5p hsa-miR-214-5p hsa-miR-4453 hsa-miR-302f hsa-miR-4490 hsa-miR-3926 hsa-miR-452-5p hsa-miR-378a-5p hsa-miR-8084 hsa-miR-8062 hsa-miR-136-5p hsa-miR-660-5p hsa-miR-3973 hsa-miR-8080 hsa-miR-612 hsa-miR-4450 hsa-miR-455-5p hsa-miR-6808-5p hsa-miR-2355-5p hsa-miR-3187-5p hsa-miR-5089-5p hsa-miR-5094
hsa-miR-3689f hsa-miR-8070 hsa-miR-5787 hsa-miR-3614-3p hsa-miR-4743-3p hsa-miR-6894-3p hsa-miR-1-5p hsa-miR-6514-3p hsa-miR-6852-5p hsa-miR-193a-3p hsa-miR-890 hsa-miR-4517 hsa-miR-6881-5p hsa-miR-4753-3p hsa-miR-637 hsa-miR-519c-3p hsa-miR-1286 hsa-miR-4458 hsa-miR-512-3p hsa-miR-520g-3p hsa-miR-338-3p hsa-miR-411-5p hsa-miR-2467-3p hsa-let-7f-1-3p hsa-miR-548i
hsa-miR-8087 hsa-miR-4514 hsa-miR-3915 hsa-miR-6780a-5p hsa-miR-485-5p hsa-miR-1226-5p hsa-miR-4448 hsa-miR-6727-3p hsa-miR-4428 hsa-miR-6501-5p hsa-miR-4662a-3p hsa-miR-4696 hsa-miR-129-5p hsa-miR-3622a-3p hsa-miR-4713-5p hsa-miR-548au-5p hsa-miR-6507-5p hsa-miR-4329 hsa-miR-3683 hsa-miR-4483 hsa-miR-5088-5p hsa-miR-544b hsa-miR-4691-5p hsa-miR-3166 hsa-miR-4507
hsa-miR-6132 hsa-miR-617 hsa-miR-1250-3p hsa-miR-548u hsa-miR-5047 hsa-miR-4695-5p hsa-miR-4512 hsa-miR-143-3p hsa-miR-4306 hsa-miR-6777-3p hsa-miR-671-5p hsa-miR-3928-5p hsa-miR-3679-5p hsa-miR-20a-5p hsa-miR-3912-3p hsa-miR-605-5p hsa-miR-216b-5p hsa-miR-5590-5p hsa-miR-423-5p hsa-miR-6828-5p hsa-miR-4252 hsa-miR-141-3p hsa-miR-548ac hsa-miR-323a-3p hsa-miR-891b
hsa-miR-4479 hsa-miR-1292-5p hsa-miR-6809-3p hsa-miR-4266 hsa-miR-6738-5p hsa-miR-28-5p hsa-miR-346 hsa-miR-501-5p hsa-miR-4722-3p hsa-miR-3666 hsa-miR-3150a-5p hsa-miR-4741 hsa-miR-6875-3p hsa-miR-762 hsa-miR-3187-3p hsa-miR-6862-5p hsa-miR-3116 hsa-miR-4731-3p hsa-miR-4298 hsa-miR-33a-5p hsa-miR-8061 hsa-miR-4701-5p hsa-miR-3157-5p hsa-miR-4758-5p hsa-miR-494-5p
hsa-miR-23c hsa-miR-4485-5p hsa-miR-323a-5p hsa-miR-4667-3p hsa-miR-4537 hsa-miR-6736-5p hsa-miR-3663-3p hsa-miR-378b hsa-miR-4653-5p hsa-miR-3942-5p hsa-miR-4433b-3p hsa-miR-618 hsa-miR-1303 hsa-miR-548ad-5p hsa-miR-34a-3p hsa-miR-216a-5p hsa-miR-3908 hsa-miR-92b-5p hsa-miR-107 hsa-miR-3126-5p hsa-miR-3186-3p hsa-miR-328-5p hsa-miR-1279 hsa-miR-625-5p hsa-miR-6879-5p
hsa-miR-7160-3p hsa-miR-4468 hsa-miR-5586-3p hsa-miR-302b-5p hsa-miR-3691-5p hsa-miR-6803-5p hsa-miR-26a-5p hsa-miR-3064-5p hsa-miR-370-3p hsa-miR-548am-5p hsa-miR-4749-5p hsa-miR-6510-5p hsa-miR-6893-3p hsa-miR-8060 hsa-miR-592 hsa-miR-3153 hsa-miR-4299 hsa-miR-4257 hsa-miR-548an hsa-miR-497-3p hsa-miR-27b-3p hsa-miR-25-5p hsa-miR-4680-5p hsa-miR-5008-3p hsa-miR-425-5p
hsa-miR-6839-3p hsa-miR-3714 hsa-miR-767-3p hsa-miR-4999-5p hsa-miR-6751-3p hsa-miR-504-3p hsa-miR-1237-5p hsa-miR-589-3p hsa-miR-1283 hsa-miR-3668 hsa-miR-10b-3p hsa-miR-4769-3p hsa-miR-4700-3p hsa-miR-330-3p hsa-miR-8054 hsa-miR-3940-5p hsa-miR-6821-3p hsa-miR-874-5p hsa-miR-6759-5p hsa-miR-378h hsa-miR-5193 hsa-miR-193b-5p hsa-miR-301a-5p hsa-miR-5691 hsa-miR-361-5p
hsa-miR-2909 hsa-miR-145-3p hsa-miR-6793-3p hsa-miR-548a-5p hsa-miR-4254 hsa-miR-676-3p hsa-miR-4773 hsa-miR-5197-5p hsa-miR-6848-5p hsa-miR-4649-3p hsa-miR-7703 hsa-miR-2355-3p hsa-miR-6086 hsa-miR-4786-5p hsa-miR-28-3p hsa-miR-1251-3p hsa-miR-153-5p hsa-miR-4639-3p hsa-miR-4472 hsa-miR-382-5p hsa-miR-5692b hsa-miR-423-3p hsa-miR-5591-3p hsa-miR-133a-5p hsa-miR-6737-5p
hsa-miR-885-5p hsa-miR-520f-3p hsa-miR-616-5p hsa-miR-200c-3p hsa-miR-548g-5p hsa-miR-519e-5p hsa-miR-191-5p hsa-miR-128-1-5p hsa-miR-6813-5p hsa-miR-6824-5p hsa-miR-30b-5p hsa-miR-8052 hsa-miR-548az-3p hsa-miR-375-3p hsa-miR-6516-5p hsa-miR-4656 hsa-miR-4715-3p hsa-miR-302c-5p hsa-miR-6875-5p hsa-miR-302c-3p hsa-miR-760 hsa-miR-548k hsa-miR-1185-5p hsa-miR-5192 hsa-miR-1260a
hsa-miR-1178-5p hsa-miR-4784 hsa-miR-4295 hsa-miR-4261 hsa-miR-4433b-5p hsa-miR-8068 hsa-miR-1587 hsa-miR-4293 hsa-miR-6798-5p hsa-miR-6165 hsa-miR-6502-5p hsa-miR-501-3p hsa-miR-30b-3p hsa-miR-3164 hsa-miR-3074-5p hsa-miR-124-3p hsa-miR-6778-3p hsa-miR-450b-5p hsa-miR-518d-5p hsa-miR-587 hsa-miR-2113 hsa-let-7g-3p hsa-miR-548at-3p hsa-miR-2681-3p hsa-miR-5007-3p
hsa-miR-367-5p hsa-miR-134-3p hsa-miR-6751-5p hsa-miR-515-3p hsa-miR-4766-5p hsa-miR-192-5p hsa-miR-1915-3p hsa-miR-1197 hsa-miR-660-3p hsa-miR-6718-5p hsa-miR-4443 hsa-miR-412-3p hsa-miR-6798-3p hsa-miR-4447 hsa-miR-520a-3p hsa-miR-6867-5p hsa-miR-4699-5p hsa-miR-516a-5p hsa-miR-497-5p hsa-miR-3152-5p hsa-miR-642b-5p hsa-miR-6859-3p hsa-miR-575 hsa-miR-4297 hsa-miR-1323
hsa-miR-6763-5p hsa-miR-7107-5p hsa-miR-520a-5p hsa-miR-585-5p hsa-miR-4486 hsa-miR-19b-3p hsa-miR-545-5p hsa-miR-651-5p hsa-miR-6874-3p hsa-miR-187-5p hsa-miR-3929 hsa-miR-3655 hsa-miR-3922-3p hsa-miR-6732-3p hsa-miR-548ai hsa-miR-6499-3p hsa-miR-2052 hsa-miR-4794 hsa-miR-1288-5p hsa-miR-6855-3p hsa-miR-4733-5p hsa-miR-18b-3p hsa-miR-6817-5p hsa-miR-2053 hsa-miR-4470
hsa-miR-4685-5p hsa-miR-548ag hsa-miR-670-5p hsa-miR-3154 hsa-miR-3686 hsa-miR-518b hsa-miR-6870-3p hsa-miR-545-3p hsa-miR-5584-3p hsa-miR-1237-3p hsa-miR-374c-5p hsa-miR-4660 hsa-miR-369-3p hsa-miR-489-3p hsa-miR-4263 hsa-let-7b-5p hsa-miR-142-5p hsa-miR-8085 hsa-miR-4753-5p hsa-miR-4430 hsa-miR-6863 hsa-miR-5004-3p hsa-miR-4693-5p hsa-miR-379-3p hsa-miR-143-5p
hsa-miR-4801 hsa-miR-1227-3p hsa-miR-590-3p hsa-miR-4650-5p hsa-miR-1271-5p hsa-miR-19b-2-5p hsa-miR-526b-3p hsa-miR-335-5p hsa-miR-548b-3p hsa-miR-125b-2-3p hsa-miR-6889-5p hsa-miR-3922-5p hsa-miR-559 hsa-miR-6740-3p hsa-miR-7109-5p hsa-miR-323b-5p hsa-miR-199b-5p hsa-miR-6726-5p hsa-miR-7974 hsa-miR-4317 hsa-miR-138-2-3p hsa-miR-6795-5p hsa-miR-939-3p hsa-miR-4681 hsa-miR-3145-5p
hsa-miR-3618 hsa-miR-5006-3p hsa-miR-6734-3p hsa-miR-888-5p hsa-miR-6862-3p hsa-miR-302d-3p hsa-miR-2278 hsa-miR-6885-5p hsa-miR-4493 hsa-miR-3160-3p hsa-miR-4743-5p hsa-miR-6833-3p hsa-miR-203a-3p hsa-miR-6837-3p hsa-miR-6743-3p hsa-miR-642a-5p hsa-miR-32-5p hsa-miR-365a-3p hsa-miR-99b-5p hsa-miR-410-5p hsa-miR-7854-3p hsa-miR-4524a-3p hsa-miR-4802-3p hsa-miR-219a-2-3p hsa-miR-6748-5p
hsa-miR-6871-3p hsa-miR-329-3p hsa-miR-4638-3p hsa-miR-4736 hsa-miR-105-5p hsa-miR-155-3p hsa-miR-548w hsa-miR-139-3p hsa-miR-8076 hsa-miR-6787-3p hsa-miR-6866-3p hsa-miR-1278 hsa-miR-548as-3p hsa-miR-6869-3p hsa-miR-4255 hsa-miR-5694 hsa-miR-4751 hsa-miR-146b-5p hsa-miR-1972 hsa-miR-133b hsa-miR-5697 hsa-miR-663b hsa-miR-7704 hsa-miR-6730-5p hsa-miR-3921
hsa-miR-520c-5p hsa-miR-518d-3p hsa-miR-7-5p hsa-miR-4739 hsa-miR-6888-5p hsa-miR-6872-3p hsa-miR-6758-3p hsa-miR-6783-3p hsa-miR-92a-3p hsa-miR-296-5p hsa-miR-218-5p hsa-miR-504-5p hsa-miR-4498 hsa-miR-658 hsa-miR-6825-5p hsa-miR-892c-5p hsa-miR-511-3p hsa-miR-211-5p hsa-miR-7978 hsa-miR-4639-5p hsa-miR-7113-5p hsa-miR-8079 hsa-miR-4717-3p hsa-miR-6796-5p hsa-miR-30d-5p
hsa-miR-1273h-5p hsa-miR-5196-5p hsa-miR-1199-5p hsa-miR-4473 hsa-miR-766-5p hsa-miR-26a-1-3p hsa-miR-576-3p hsa-miR-136-3p hsa-miR-6757-3p hsa-miR-758-3p hsa-miR-24-3p hsa-miR-3175 hsa-miR-4445-3p hsa-miR-2681-5p hsa-miR-548o-5p hsa-miR-4735-3p hsa-miR-4802-5p hsa-miR-6811-5p hsa-miR-3934-3p hsa-miR-558 hsa-miR-6877-5p hsa-miR-377-5p hsa-miR-1255b-2-3p hsa-miR-4666a-3p hsa-miR-556-3p
hsa-miR-5003-5p hsa-miR-24-2-5p hsa-miR-6832-5p hsa-miR-1298-3p hsa-miR-204-3p hsa-miR-4439 hsa-miR-3685 hsa-miR-6768-3p hsa-miR-548aw hsa-miR-6758-5p hsa-miR-4687-5p hsa-miR-29a-3p hsa-miR-6511b-5p hsa-miR-1245b-5p hsa-let-7g-5p hsa-miR-4538 hsa-miR-6077 hsa-miR-330-5p hsa-miR-877-3p hsa-miR-30e-5p hsa-miR-4749-3p hsa-miR-1304-3p hsa-miR-4501 hsa-miR-653-3p hsa-miR-454-5p
hsa-miR-27b-5p hsa-miR-6804-5p hsa-miR-493-5p hsa-miR-194-5p hsa-miR-6848-3p hsa-miR-6510-3p hsa-miR-4460 hsa-miR-301b-3p hsa-miR-6788-5p hsa-miR-5581-3p hsa-miR-708-3p hsa-miR-5583-3p hsa-miR-6779-3p hsa-miR-23a-5p hsa-miR-198 hsa-miR-5189-5p hsa-miR-6817-3p hsa-miR-510-5p hsa-miR-299-3p hsa-miR-204-5p hsa-miR-676-5p hsa-miR-4650-3p hsa-miR-3672 hsa-miR-208a-5p hsa-miR-33b-5p
hsa-miR-6794-3p hsa-miR-4500 hsa-miR-6832-3p hsa-miR-6715a-3p hsa-miR-6865-3p hsa-miR-4659a-3p hsa-miR-10a-3p hsa-miR-1245a hsa-miR-6876-3p hsa-miR-6893-5p hsa-miR-25-3p hsa-miR-126-5p hsa-miR-10a-5p hsa-miR-3942-3p hsa-miR-4737 hsa-miR-130b-3p hsa-miR-4693-3p hsa-miR-4700-5p hsa-miR-7161-5p hsa-miR-331-3p hsa-miR-5681a hsa-miR-3606-3p hsa-miR-4446-3p hsa-miR-4723-5p hsa-miR-5187-5p
hsa-miR-6769a-5p hsa-miR-200b-3p hsa-miR-7158-3p hsa-miR-6861-3p hsa-miR-607 hsa-miR-4488 hsa-miR-4648 hsa-miR-4475 hsa-miR-6513-5p hsa-miR-599 hsa-miR-6815-5p hsa-miR-6847-3p hsa-miR-541-5p hsa-miR-652-3p hsa-miR-373-5p hsa-miR-7843-5p hsa-miR-206 hsa-miR-4274 hsa-miR-19a-3p hsa-miR-4760-5p hsa-miR-495-5p hsa-miR-4418 hsa-miR-4437 hsa-miR-4704-5p hsa-miR-31-3p
hsa-miR-4484 hsa-miR-144-3p hsa-miR-4525 hsa-miR-1228-3p hsa-miR-4451 hsa-miR-4436b-5p hsa-miR-586 hsa-miR-6823-5p hsa-miR-5000-3p hsa-miR-6797-5p hsa-miR-4703-3p hsa-miR-4707-3p hsa-let-7d-5p hsa-miR-7108-3p hsa-miR-3613-5p hsa-miR-548az-5p hsa-miR-1911-3p hsa-miR-551b-5p hsa-miR-19b-1-5p hsa-miR-3605-5p hsa-miR-6816-5p hsa-miR-941 hsa-miR-9-3p hsa-miR-374a-3p hsa-miR-6887-3p
hsa-miR-4456 hsa-miR-4725-3p hsa-miR-4728-5p hsa-miR-1284 hsa-miR-6737-3p hsa-miR-3152-3p hsa-miR-6877-3p hsa-miR-374b-5p hsa-miR-4782-5p hsa-miR-4635 hsa-miR-3156-5p hsa-miR-1271-3p hsa-miR-6807-5p hsa-miR-8057 hsa-miR-449b-3p hsa-miR-5571-5p hsa-miR-1297 hsa-miR-98-3p hsa-miR-301a-3p hsa-miR-610 hsa-miR-548t-5p hsa-miR-382-3p hsa-miR-4633-3p hsa-miR-6764-5p hsa-miR-3136-3p
hsa-miR-6770-3p hsa-miR-6859-5p hsa-miR-509-5p hsa-miR-6772-3p hsa-miR-1910-3p hsa-miR-550a-3-5p hsa-miR-6820-3p hsa-miR-424-5p hsa-miR-6884-5p hsa-miR-4319 hsa-miR-362-5p hsa-miR-6854-3p hsa-miR-7154-5p hsa-miR-8071 hsa-miR-6733-5p hsa-miR-6791-5p hsa-miR-3913-5p hsa-miR-6860 hsa-miR-636 hsa-miR-23b-3p hsa-miR-1253 hsa-miR-940 hsa-miR-921 hsa-miR-4798-3p hsa-miR-663a
hsa-miR-5003-3p hsa-miR-548as-5p hsa-miR-4287 hsa-miR-3123 hsa-miR-4670-3p hsa-miR-323b-3p hsa-miR-6885-3p hsa-miR-5187-3p hsa-miR-1302 hsa-miR-202-5p hsa-miR-4513 hsa-miR-548h-3p hsa-miR-6741-5p hsa-miR-3151-5p hsa-miR-4746-5p hsa-miR-6836-5p hsa-miR-4779 hsa-miR-514a-5p hsa-miR-4705 hsa-miR-7151-5p hsa-miR-5010-3p hsa-miR-214-3p hsa-miR-4476 hsa-miR-4671-3p hsa-miR-629-5p
hsa-miR-6731-3p hsa-miR-1224-3p hsa-miR-4721 hsa-miR-1287-3p hsa-miR-7109-3p hsa-miR-7157-5p hsa-miR-320b hsa-miR-6787-5p hsa-miR-5590-3p hsa-miR-3660 hsa-miR-6851-3p hsa-miR-216b-3p hsa-miR-3189-5p hsa-miR-4723-3p hsa-miR-6892-3p hsa-miR-365b-3p hsa-miR-877-5p hsa-miR-4797-5p hsa-miR-6830-5p hsa-miR-619-5p hsa-miR-4781-3p hsa-miR-3648 hsa-miR-548j-5p hsa-miR-3664-5p hsa-miR-2467-5p
hsa-miR-3163 hsa-miR-664a-3p hsa-miR-505-3p hsa-miR-3177-5p hsa-miR-4757-5p hsa-miR-3182 hsa-miR-6811-3p hsa-miR-8064 hsa-miR-526a-5p hsa-let-7a-3p hsa-miR-6847-5p hsa-miR-5580-3p hsa-miR-7705 hsa-miR-6819-5p hsa-miR-8088 hsa-miR-920 hsa-miR-1238-5p hsa-miR-548av-5p hsa-miR-1224-5p hsa-miR-6856-5p hsa-miR-5088-3p hsa-miR-6878-3p hsa-miR-103b hsa-miR-212-5p hsa-miR-483-5p

microRNA set: mRNA binding (GO:0003729)
